PMC5348720 F1
Homo sapiens, Enrichr library PFOCR Pathways 2023

Study: PMC5348720
Set type: genes read from a pathway figure of a published paper
Resource: https://pfocr.wikipathways.org/

Genes (15):
BACH2 CTSH GLIS3 IRF3 IRF4 IRF5 IRF6 IRF7 JAK1 PTPN2 STAT1 STAT2 TNF TYK2 USP18
